Organism: Homo sapiens
Source: Harmonizome dataset NURSA Protein-Protein Interactions
Set type: interacting protein
Association: protein-protein associations by co-occurrence of proteins in complexes recovered using IP-MS
Measurement: protein complex by immuno-precipitation followed by mass spectrometry

Genes (9):
- TUBGCP3 (tubulin gamma complex component 3)
- TUBGCP2 (tubulin gamma complex component 2)
- TUBG1 (tubulin gamma 1)
- TUBG2 (tubulin gamma 2)
- NEDD1 (NEDD1 gamma-tubulin ring complex targeting factor)
- TUBGCP4 (tubulin gamma complex component 4)
- MZT2B (mitotic spindle organizing protein 2B)
- TUBGCP5 (tubulin gamma complex component 5)
- NME7 (NME/NM23 family member 7)

Gene set: TUBGCP6
tubulin, gamma complex associated protein 6. The protein encoded by this gene is part of a large multisubunit complex required for microtubule nucleation at the centrosome. [provided by RefSeq, Jul 2008] (NCBI Entrez Gene Database, 85378)
Link: http://www.ncbi.nlm.nih.gov/gene/85378
